# negative regulation of lung ciliated cell differentiation

Organism: Homo sapiens
Source: Gene Ontology annotations
Aspect: biological process
Evidence codes: NAS non-traceable author statement

Any process that stops, prevents or reduces the frequency, rate or extent of lung ciliated cell differentiation.

Genes annotated directly (1):
- IL13 (interleukin 13): involved in, NAS PMID:20539013

Identifier: GO:1901247
Synonyms: down regulation of lung ciliated cell differentiation; down-regulation of lung ciliated cell differentiation; downregulation of lung ciliated cell differentiation
Parent terms: is a negative regulation of epithelial cell differentiation; is a negative regulation of multicellular organismal process; is a regulation of lung ciliated cell differentiation
Regulates: negatively regulates lung ciliated cell differentiation
